Set: PMC5142752-npjgenmed201637-s1.doc-0-DDR2 DDR2
Species: Homo sapiens
Database: Enrichr library Rummagene kinases
Study: PMC5142752
Set type: gene sets mined from supplementary tables of open-access papers
Resource: https://rummagene.com/

Genes (37):
- DICER1 (dicer 1, ribonuclease III)
- DNMT3A (DNA methyltransferase 3 alpha)
- DOT1L (DOT1 like histone lysine methyltransferase)
- EGFR (epidermal growth factor receptor)
- EP300 (EP300 lysine acetyltransferase)
- EPHA3 (EPH receptor A3)
- EPHA5 (EPH receptor A5)
- EPHA7 (EPH receptor A7)
- EPHB1 (EPH receptor B1)
- ERBB2 (erb-b2 receptor tyrosine kinase 2)
- ERBB3 (erb-b2 receptor tyrosine kinase 3)
- ERBB4 (erb-b2 receptor tyrosine kinase 4)
- ERG (ETS transcription factor ERG)
- ERRFI1 (ERBB receptor feedback inhibitor 1)
- ESR1 (estrogen receptor 1)
- EZH2 (enhancer of zeste 2 polycomb repressive complex 2 subunit)
- FANCA (FA complementation group A)
- FANCC (FA complementation group C)
- FANCD2 (FA complementation group D2)
- FANCE (FA complementation group E)
- FANCF (FA complementation group F)
- FANCG (FA complementation group G)
- FANCL (FA complementation group L)
- FAS (Fas cell surface death receptor)
- FAT1 (FAT atypical cadherin 1)
- FBXW7 (F-box and WD repeat domain containing 7)
- FGF10 (fibroblast growth factor 10)
- FGF14 (fibroblast growth factor 14)
- FGF19 (fibroblast growth factor 19)
- FGF23 (fibroblast growth factor 23)
- FGF3 (fibroblast growth factor 3)
- FGF4 (fibroblast growth factor 4)
- FGF6 (fibroblast growth factor 6)
- FGFR1 (fibroblast growth factor receptor 1)
- FGFR2 (fibroblast growth factor receptor 2)
- FGFR3 (fibroblast growth factor receptor 3)
- TENT5C (terminal nucleotidyltransferase 5C)
